Organism: Homo sapiens
Source: DisGeNET, all sources
Class: Finding

Score 0.1 to 0.3 (47):
BMPR1A, BTD, COL3A1, COL4A1, VCAN, ENG, FGFR3, FXN, MSH6, IMPG1, JAK2, KRAS, EPCAM, MAK, MLH1, MMP19, MPL, MSH2, OAT, PIK3CA, PMS1, PMS2, PRPH2, RHO, RPS20,
TCF12, NR2F1, TGFBR2, TGFBR3, THPO, TWIST1, USH2A, CLRN1, BEST1, ZIC1, TOPORS, FAN1, ARHGEF18, PTPN22, MLH3, IMPG2, ADA2, SLC7A14, SEMA4A, FA2H, ANGPTL6, IBA57

Disease: Visual field defects
UMLS: C3887875
